Organism: Homo sapiens
Source: Harmonizome dataset OMIM Gene-Disease Associations
Set type: phenotype
Association: gene-phenotype associations by literature evidence for phenotype-causing gene mutations
Measurement: association by literature curation

Genes (1):
- PMM2 (phosphomannomutase 2)

Set: congenital disorder of glycosylation, type ia
Congenital disorder of glycosylation type 1a (CDG-Ia) is the most frequent form of CDG syndrome (see this term) and is characterized by highly variable clinical manifestations that may include feeding problems, vomiting, and diarrhea with failure to thrive in infants, and severe encephalopathy with axial hypotonia, abnormal eye movement, marked psychomotor retardation, peripheral neuropathy, cerebellar hypoplasia, stroke-like episodes, and retinitis pigmentosa in late infancy, childhood or adulthood. (Orphanet Rare Disease Ontology, Orphanet_79318)
Link: http://www.omim.org/entry/212065
